Organism: Candida albicans SC5314
Source: Gene Ontology annotations
Aspect: biological process
Evidence codes: IEA electronic annotation

Genes annotated directly (1):
- CAALFM_C206770WA (uncharacterized protein): acts upstream of or within, IEA

Further genes annotated to more specific terms (2):
- CAALFM_C401950WA (F-actin-capping protein subunit beta)
- CAALFM_CR01180WA (uncharacterized protein)

GO term: negative regulation of actin filament polymerization
Any process that stops, prevents, or reduces the frequency, rate or extent of actin polymerization.
Identifier: GO:0030837
Synonyms: down regulation of actin filament polymerization; down-regulation of actin filament polymerization; downregulation of actin filament polymerization; negative regulation of actin polymerization
Parent terms: is a regulation of actin filament polymerization; is a negative regulation of protein polymerization; is a negative regulation of cytoskeleton organization; is a negative regulation of supramolecular fiber organization
Regulates: negatively regulates actin filament polymerization
Child terms with annotated genes: actin filament capping (3)
